Disease: Beare-Stevenson cutis gyrata syndrome
Species: Mus musculus
Database: Alliance of Genome Resources disease annotations
Description: A syndrome that is characterized by cutis gyrata, acanthosis nigricans and craniosynostosis, has material basis in heterozygous mutation in the FGFR2 gene on chromosome 10q26.
Identifier: DOID:0050660
Synonyms: Beare-Stevenson syndrome; BSTVS; cutis gyrata syndrome of Beare and Stevenson; cutis gyrata syndrome of Beare-Stevenson
Parent terms: is a autosomal dominant disease; is a syndrome; is a craniosynostosis; is a scalp dermatosis; is a acanthosis nigricans; is a Skin Abnormalities
Evidence codes: IEA electronic annotation; TAS traceable author statement

Associated genes (1):
- Fgfr2 (fibroblast growth factor receptor 2): implicated, TAS (Fgfr2<tm3Ewj>) PMID:22585574 | implicated via orthology, IEA based on FGFR2 (Hsa)
